Organism: Escherichia coli K-12
Source: Gene Ontology annotations
Aspect: molecular function
Evidence codes: IDA direct assay; IEA electronic annotation

Genes annotated directly (1):
- hxpB (hexitol phosphatase B): enables, IDA PMID:16990279; IEA

GO term: 2-deoxyglucose-6-phosphatase activity
Catalysis of the reaction: 2-deoxy-D-glucose-6-phosphate + H2O = 2-deoxy-D-glucose + phosphate.
Identifier: GO:0003850
Parent terms: is a sugar-phosphatase activity
